Organism: Mus musculus
Source: CellMarker 2.0
Tissue: Cerebellum
Condition: Medulloblastoma

Marker genes (1):
- Sox2 (SRY (sex determining region Y)-box 2): experiment (PMID 31474569)

Cell type: Stem cell, Cerebellum, Medulloblastoma
Cell Ontology: CL:0000034
Papers: Single-cell Transcriptomics in Medulloblastoma Reveals Tumor-Initiating Progenitors and Oncogenic Cascades during Tumorigenesis and Relapse. Cancer cell 2019 (PMID 31474569)
